Gene set: DETROIT562
Species: Homo sapiens
Database: Harmonizome dataset CCLE Cell Line Gene CNV Profiles
Set type: cell line
Association: gene-cell line associations by copy number variation of gene across cell lines
Measurement: copy number variation by microarray

High copy number (870):
LOC389765, TCF3, BTBD2, ATP8B3, DOT1L, GNB1L, MIR22, MIR22HG, TLCD2, PRPF8, SCARF1, RILP, MIR3183, RFLNB, LIAT1, TIMM22, DOC2B, SLC43A2, LOC653486, DENND1C, MRM3, DBIL5P, GEMIN4, TLCD3A, SERPINF1,
SERPINF2, WDR81, SMYD4, RPA1, LOC100288123, REXO1, MIR1909, KLF16, CSNK1G2-AS1, CSNK1G2, SRBD1, PLEKHH2, ABCG5, DYNC2LI1, PPM1B, SLC3A1, LRPPRC, PREPL, SIX2, LINC01121, MIR548AD, SIX3, LOC728819, LOC100506388, MOB3A,
MKNK2, AP3D1, IZUMO4, SCN9A, ABHD17A, SCAMP4, ADAT3, NOX1, XKRX, BHLHA9, TRARG1, MYO1C, PITPNA-AS1, INPP5K, CRK, PITPNA, YWHAE, CASP4, ABR, TBC1D16, CDKL4, ATL2, MAP4K3, PKDCC, LINC02898,
LOC388942, KCNG3, LOC728730, KCNK2, HNRNPLL, CASP12, TTC7A, FBXO11, MSH6, PPP1R21, MCFD2, LINC01118, RHOQ, ATP6V1E2, PIGF, CRIPT, LINC01119, FOXN2, SOCS5, TMEM247, CALM2, STON1, LHCGR, STPG4, ABCG8,
DHX57, MORN2, GEMIN6, THUMPD2, ONECUT3, MIR3920, TRPC6, CARD18, NXN, LINC00707, CDC42EP3, CYP1B1, LOC100288911, CYP1B1-AS1, SLC8A1, MAJIN, SNX15, ARL2-SNX15, NAALADL1, SAC3D1, ARL2, BATF2, ZNHIT2, SYVN1, FAU,
MRPL49, TM7SF2, VPS51, CDCA5, ZFPL1, CATSPERH, CAPN1, SPDYC, SLC22A20P, SOS1, ARHGEF33, LOC375196, TMEM178A, EML4, PRKCE, NR2E1, FSHR, RPH3AL, STON1-GTF2A1L, GTF2A1L, MSH2, EPAS1, KCNK12, EPCAM, MIR559,
COX7A2L, CAMKMT, CNTN5, SLC8A1-AS1, PARP4, QSER1, DEPDC7, PRRG4, CASP1, CARD16, CASP5, CEBPZ, CEBPZOS, SULT6B1, GPATCH11, STRN, FEZ2, EIF2AK2, HEATR5B, VIT, CSTF3-DT, CSTF3, LINC00294, TCP11L1, HIPK3,
PRKD3, NDUFAF7, QPCT, LONRF2, CHST10, NMS, RFX8, CREG2, OXER1, MTA3, HAAO, OSTM1, SEC63, CCDC148-AS1, MMP12, WTAPP1, MMP10, MMP1, MMP3, DCUN1D5, MMP13, CRIM1, SNORD89, CNOT11, MIR5696,
RNF149, ANGPTL5, CEP126, SIPA1, MIR4489, RELA, MIR4690, PCNX3, FAM89B, ZNRD2-DT, ZNRD2, KCNK7, MAP3K11, EHBP1L1, RNASEH2C, KAT5, SNX32, MUS81, CFL1, CST6, EIF1AD, CATSPER1, BANF1, CCDC85B, EFEMP2,
FIBP, CTSW, C11orf68, DRAP1, OVOL1, FOSL1, CD59, LMO2, C11orf91, FBXO3, CAPRIN1, KIAA1549L, CARD17P, INSIG2, PDCL3, VPS53, DDI1, IL33R, IL1R2, IL1R1, IL36R, CCDC148, MMP7, MMP20, BIRC3,
MMP27, MMP8, BIRC2, TMEM123, LOC643733, MIR612, LTBP3, SCYL1, NEAT1, FRMD8, SLC25A45, MALAT1, TIGD3, DPF2, AFF3, TXNDC9, AP5B1, SART1, TSGA10IP, POLA2, GAL3ST3, SF3B2, B3GNT1, BRMS1, RIN1,
SLC29A2, CD248, MITD1, C2orf15, MRPL30, LIPT1, TSGA10, ABTB2, NAT10, CCDC93, ARHGAP42, POTEH, SLC9A4, MIR4772, IL18RAP, IL18R1, GP1BB, SEPTIN5, SEPT5-GP1BB, MIR4693, CDC42EP2, RPL31, MAP4K4, RMDN2, ERCC3,
CYP27C1, MAP3K2, PROC, MIR4783, IWS1, HS6ST1, CSN2, SULT1E1, CSN1S1, YAP1, STATH, HTN3, HTN1, CSN1S2AP, CFAP300, UGT2B4, SULT1B1, UGT2A1, UGT2A2, ZFP36L2, LINC01126, KLC2, RAB1B, ELF5, CAT,
EHF, PAMR1, TRIM44, FJX1, MYO7B, GPR17, LIMS2, SFT2D3, EIF5B, REV1, SAP130, POLR2D, AMMECR1L, WDR33, RUFY3, CSN1S2BP, PRR27, SMR3B, FDCSP, AMTN, ODAM, OPRPN, CSN3, CABS1, MUC7,
LYG1, LYG2, DCK, GRSF1, UGGT1, GYPC, ENAM, JCHAIN, UTP3, SMR3A, AMBN, PDGFD, MIR4761, MIR185, ARVCF, TXNRD2, RTL10, TBC1D8, NPAS4, MRPL11, COMT, PACS1, YIF1A, CNIH2, TMEM151A,
GNRHR, UBA6-DT, STAP1, CENPC, TMPRSS11D, ZC3H18, DTNA, NPAS2, TANGO2, TBX1, UBA6, MOB1B, CELF4, UGT2A3, TRMT2A, MIR1306, MIR3618, DGCR8, ACTN3, CCDC87, CTSF, ZDHHC24, BBS1, THADA, TMPRSS11A,
TMPRSS11GP, APIP, MIR1343, PGR, MIR1286, LOC284865, LINC00896, LOC388849, ZDHHC8, RANBP1, COX18, EPHA5-AS1, GC, EPHA5, TUBB4A, TNFSF9, CD70, TNFSF14, C3, MIR4318, TMPRSS11B, FTLP10, TMPRSS11BNL, MARCO, EN1,
ALB, AFP, IKBKB, RBM4B, SPTBN2, DPP3, PELI3, UGT2B7, LOC389033, RAB6C, RAB6C-AS1, DPP10-AS1, DGCR6L, GTF2F1, SLC25A41, ACER1, MIR3940, KHSRP, ALKBH7, CLPP, PSPN, C2orf76, C1QL2, DBI, STEAP3,
PDHX, SLC1A2, CD44, UGT2B11, RTN4R, ANKRD17, MIR4731, COMMD9, MIR3973, LDLRAD3, PRR5L, SLC25A23, NPFFR2, TOP6BL, RCE1, LRFN4, RBM14, CCS, RBM14-RBM4, RBM4, PITPNC1, TMEM185B, EPB41L5, LINC01101, INHBB,
RALB, CCDC74B, MED15P9, TMEM37, SCTR, TFCP2L1, LINC01191, MIR4499, FAR2P2, EEF1AKMT1, SYT14P1, LOC550113, RNU4ATAC, CLASP1, CDRT4, NRXN1, CRB3, SYT12, CDRT7, RFX2, TMEM177, CFAP221, DYNC2H1, PTPN4, ACSBG2,
GJB6, SMPD4, MZT2B, TUBA3E, GLI2, PTPN18, IMP4, VMA22, IL17D, IFT88, TVP23C-CDRT4, TEKT3, DGCR6, TECRL, C11orf86, MEIS3P1, CRYL1, SLC25A1, MLLT1, GJA3, GJB2, PRODH, CLTCL1, FBXW10B, TSN,
NIFK, NIFK-AS1, PMP22, RHOD, LINC00421, ANKRD26P3, PC, UGT2B28, PSPC1, TSSK2, ESS2, GSC2, FAM86C2P, MRPL40, C22orf39, UFD1, USP18, MPHOSPH8, ADAMTS3, DGCR11, DGCR5, TRIM16, TTC19, TBC1D26, ZSWIM7,
ADORA2B, KLHL22, ZNF74, CDRT15P2, ZMYM2, ADGRL3, POM121L4P, TMEM191A, MED15, POTEF, HIRA, TMPRSS11F, DGCR2, ZNF286A, NCOR1, SCARF2, NUDT8, MYO18B, UNC93B1, GLOD4, SPRYD3, TUBA3C, RNU6-52P, LINC00442, TPTE2,
SSH3, ANKRD13D, GRK2, TBX10, ACY3, ALDH3B2, SNORD96B, MIR3978, NXT2, CLDN5, NDUFS8, MIR4691, ALDH3B1, TCIRG1, CDC45, FAT1, KMT5B, C11orf24, CRKL, POLD4, KDM2A, CARNS1, PPP1CA, TBC1D10C, SGCB,
LRRC66, ZMYM5, LINC00895, GUCY2F, KCNE5, TMEM164, PSMD10, LINC01618, RASL11B, DANCR, MIR4449, SNORA26, ERVMER34-1, TSC22D3, ANKRD20A9P, TOP3B, TEX13A, SERPIND1, SNAP29, LRP5, TMEM17, LOC100132215, OTX1, DBIL5P2, CLCF1,
LOC100130987, CHKA, RPS6KB2, GPR152, CORO1B, PTPRCAP, RAD9A, AHI1, SPATA18, DOC2GP, DCUN1D4, MDH1, DCX, CAPN6, ACSL4, COL4A6, ATG4A, VSIG1, MID2, GDNF, FAM161A, CCT4, MIR5192, WDPCP, MYB,
CNTNAP5, B3GNT2, USP46, LOC646719, CDK2AP2, CABP2, PITPNM1, AIP, DAB2, CABP4, TMEM134, SLC1A3, NDUFV1, GSTP1, C9, IL7R, SPEF2, PPAT, PAICS, ARL9, SRP72, GALM, SRSF7, CPLANE1, NUP155,
NIPBL, MTNR1A, SLC4A4, AASDH, FAR2P1, COMMD1, LOC647859, GTF2H2, CRIPTO3, CHRDL1, PWWP3B, PI4KA, FYB1, MIR580, SKP2, CAPSL, NADK2, SPMAP2L, LMBRD2, SERTM2, CCDC162P, IRS4, TEX13B, CD164, UGT3A2,
FLJ38576, UGT3A1, F11, EGFLAM-AS4, WDR70, HAND2-AS1, HAND2, PRPS1, EGFLAM, XPO1, EHBP1, HMGB2, SAP30, SCRG1, F11-AS1, RTL9, PPP6R3, CLDN2, RIPPLY1, RADX, MIR3650, YTHDC1, RICTOR, RANBP3L, KLKB1,
CYP4V2, PPIL6, MICAL1, SMPD2, LIFR, PEX13, REST, SNORA70B, LOC339975, GALNT7, VRK2, AMMECR1, NRK, SERPINA7, RNF128, ZBTB24, NAIP, PAK3, DEMA1, LOC339803, SANBR, PUS10, BCL11A, NOA1, SPINK2,
FANCL, SCFD2, POLR2B, IGFBP7, CEP135, EXOC1, CRACD, LINC01122, REL, PAPOLG, REL-DT, OSMR, LOC644145, TBC1D8B, CSTF2, CEP57, MTMR2, GAL, FAM76B, MIR570, ATG5, MIR1260B, JRKL, PRDM1, CCDC82,
MIR4432, AHSA2P, TMEM121B, LRP2BP, PDLIM3, ANKRD37, CFAP96, CCDC110, UFSP2, ACSL1, AK9, TESMIN, MIR3945, LOC731424, SLED1, CRYBG1, SDHAP2, STOX2, IGFBP7-AS1, ZCCHC12, CECR2, BID, IZUMO1R, QRSL1, BCL2L13,
RTN4IP1, JRKL-AS1, ATP6V1E1, EED, IL17RA, COL4A5, RBM41, LOC286437, ZCCHC18, PDCL2, NMU, USP34, HDHD5, HDHD5-AS1, HEPHL1, ADA2, CECR3, MIR548AL, GGT3P, KDR, TPTE2P3, LINC01093, HELT, ENDOD1, TMEM135,
GPR83, SRD5A3-AS1, DOCK11, LONRF3, GAB4, TRAPPC11, MIR3198-1, RWDD4, LNX1-AS1, TLR3, ANKRD49, MRE11, LNX1-AS2, HIKESHI, SORBS2, TAF7L, CENPI, TIMM8A, DRP2, DNAAF6, NUP62CL, ESX1, FAM199X, FIP1L1, MTNR1B,
HSFY1P1, ARMCX5, GPRASP1, NXF4, TMSB15A, GPRASP3, GPRASP2, ARMCX5-GPRASP2, PRSS23, SCML4, MIR548AN, CLDN22, CLDN24, FZD4, LOC100506368, OR7E2P, CASP3, ING2, LOC389247, CDKN2AIP

Low copy number (149):
MSN, SCCPDH, DACH1, UBE2F-SCLY, UBE2F, ROCK1, BLM, SHLD2, EXOC6B, THSD7B, BICC1, RASSF2, SLC5A1, SPOCK3, LINC00305, HS3ST3A1, GRIA2, MAML3, DCLK2, CSNK1G3, PIP5K1B, FDFT1, DSE, FAM86DP, NCAM2,
DEFB116, DEFB115, LOC284294, ZNF710, MLLT10P1, ORM2, DPF3, MGST2, FRG1BP, NEBL, RUMY4, ANKRD20A12P, PPIAL4G, AMPH, FAM153B, MGAM, MOB2, MIR1233-1, MIR1233-2, RAB11FIP5, REG3A, REG1CP, LBX2-AS1, TLX2, LBX2,
PCGF1, MRPL53, LOXL3, TTC31, CCDC142, MOGS, WBP1, HTRA2, DOK1, DQX1, AUP1, MTHFD2, INO80B, INO80B-WBP1, MIR4264, BOLA3-DT, MOB1A, DGUOK, TET3, EMX1, SPR, SFXN5, CCT7, SMYD5, NOTO,
PRADC1, ACTR3BP2, FBXO41, DUSP11, TPRKB, STAMBP, ACTG2, C2orf78, FAM133DP, NAT8B, MIR5000, DCTN1, DCTN1-AS1, WDR54, RTKN, C2orf81, HK2, SLC4A5, M1AP, SEMA4F, BOLA3, TENM3, GCFC2, EGR4, NAT8,
ALMS1, UBE2Q2P16, PAIP2B, REG1B, MPHOSPH10, CYP26B1, ZNF638, SNRPG, LRRTM1, SNRNP27, EVA1A, NFU1, LOC100133920, VAX2, ANKRD53, TEX261, OR7E91P, TGFA, CLEC4F, FIGLA, PCBP1, PCBP1-AS1, LINC01816, RAB1A, C2orf42,
SLC1A4, CD207, REG3G, TIMCC, ADAMTS9, LOC100507250, SLC35E3, NAGK, MXD1, ASPRV1, SNORA70G, RAP1B, GKN2, BMP10, MIR3126, PCYOX1, TIA1, LGALSL, MIR4434, ATP6V1B1, LOC339807, LOC400958, CEP68, GMCL1
